microRNA set: GGUGGGG
Species: Mus musculus
Database: miEAA, miRBase Seed family mature

microRNAs (1):
mmu-miR-92a-2-5p
